methane metabolism
Homo sapiens, Harmonizome dataset KEGG Pathways

The chemical reactions and pathways involving methane, a colorless, odorless, flammable gas with the formula CH4. It is the simplest of the alkanes. (Gene Ontology, GO_0015947)

Set type: pathway
Association: protein-pathway associations from curated pathways
Measurement: association by literature curation

Genes (10):
ADH5, SHMT1, MPO, CAT, PRDX6, MTHFR, TPO, LPO, EPX, SHMT2
